Heart Failure
Homo sapiens, Harmonizome dataset DisGeNET Gene-Disease Associations

Link: https://www.disgenet.org/browser/0/1/0/C0018801
Set type: disease
Association: gene-disease associations curated from genetic association studies
Measurement: genetic association by data aggregation from genome-wide association and other genetic association studies

Genes (1398):
LAD1, IL18, TIMELESS, RYR2, RBM10, CYTH3, MUC16, C1QTNF1, ELANE, OPRM1, VSNL1, FGFR4, NBAS, CERT1, ENAH, AMPD1, XIAP, CTCF, MPRIP, PVALB, MSTN, PITX3, SLC39A14, GPR151, NDUFAB1,
FASLG, OPRD1, HAVCR1, BNIP3, IL33R, MYL2, EDN1, IL17A, MST1, DNER, HGS, BGLAP, REN, IL33, SCN5A, S1PR1, NTM, MMP9, CTSS, CAPN1, CDK9, MYOCD, APP, IL32, HDAC9,
DPP3, SPHK1, CAT, BECN1, MC4R, SLCO6A1, GIGYF1, HFE, PRL, PINK1, STAT3, SLC12A2, NCF1, MLEC, CASP3, ANGPT1, DSP, CX3CR1, NOTCH3, AIMP2, STS, KCNA2, PRRT2, TGM2, LYST,
POPDC1, TGFB1, ABCB1, PTX3, CETP, ICAM1, ALDH2, LPAR3, TPT1, IL4R, CPAP, SIK3, ATP1A3, MFAP1, CSRP3, TRPC1, SCD, ERBB4, LINC02210-CRHR1, ACE2, CCK, EHD3, CLU, GABPA, ENHO,
GDF15, PDC, NFKB1, CASQ2, RBM24, NPR2, COX4I2, MRGPRX3, ROCK1, BAG3, GPR42, PTGER4, S100A1, PLD2, MAP4K5, SRGN, BRD4, LGALS3, LTBP3, NOD1, DNM1L, GRHL1, GATM, PKD2, UFM1,
SLC27A6, LGR6, REG1A, TRAF6, SOD1, FRMD4B, HDAC4, FGF4, CXCL8, FGF13, OXGR1, CTSB, PPARG, WNT5A, SLMAP, NAGLU, SYPL2, EIF4EBP1, ANG, ACTC1, CCN3, ARSB, GLS, TLX2, TNFSF12,
XRCC1, ITPK1, ENDOG, NOS1AP, BCL2, EGLN1, NRG1, RNF111, SCARB2, PPID, BEST1, ECE1, HSPB1, YY1, MMRN1, UVRAG, MMP12, CHDH, STUB1, IMPACT, CSH1, DNMT1, CXCL1, NPY4R, PDGFRA,
POLR2A, PLAU, MIF, RENBP, NGFR, PGF, TRPV1, DDT, TNFRSF12A, ADORA2B, WNT2, LEPR, KCNIP3, MME, PITX2, SIRT6, COL3A1, ARSL, DBH, ACTBL2, MYC, ABCB7, SLC30A10, PSEN2, AFDN,
POMC, QRSL1, MDM2, RARRES2, ACE, TRPM4, NEDD4L, ZPR1, ADK, CXCL2, ADRB2, SLC2A1, PIK3CA, APCS, FST, FIP1L1, MRGPRX4, CXCR4, TAC1, SSTR4, HOPX, LPAR2, CHGB, RCBTB1, BDNF,
VEGFA, P2RX5, PPP1R7, FASTK, ORAI1, ACVRL1, NR3C2, MCU, TWIST1, URI1, NME3, ABCA4, H2AX, P2RX4, RYR1, NPTXR, BTBD8, MAPK8, PDE5A, BMP10, RAC1, TXN2, AGGF1, BIN1, NR2E3,
CCR7, TNFRSF1B, UCP1, SLC33A1, STAT5A, DNMT3A, S100B, GPR35, CTH, SIRT3, MGP, OPA1, FBLN1, RNLS, CPT1A, CTF1, FOXO1, MMP8, SYT1, BIRC6, SHCBP1, ACOT7, MUC2, KCNK13, GCKR,
PON1, BMP4, CBLIF, SCN7A, CKAP4, AKAP12, DAG1, SEMA5B, INS, GNB3, PPP3CA, OTUD7A, C1orf21, BACE1, FFAR4, LCN2, NGF, ITGB1, EMD, HSPA9, OPN1MW2, DSPP, UCP3, CTNNB1, MTG1,
HMGB1, AHSA1, CTSD, SAT1, CNP, CDH15, ALOX12, MAP6, F9, P2RX1, HLA-DRB1, ALAS2, JTB, ACTB, TRPC6, LIF, CP, ILF3, AMACR, NLN, CYP2C19, CYTL1, TRAF2, SHBG, JAG1,
NR1I2, VIP, CSF3, LIAS, BRCA1, PCK1, CRISP2, MSC, SPON1, FOXP1, HSF1, ADRA2B, TIMM8A, GLP1R, PON2, SCGN, TIMP3, RTEL1, LAMC2, MAPK1, RIPK3, MED12, KCNE1, SLC8A1, INSR,
SPEG, F2R, DGLUCY, ERBIN, HDAC2, STK11, CMPK2, MAS1, RFC1, PLCD1, LRIT1, F2, CALCR, CYP2E1, DYNLL1, NQO1, HSPD1, PPP1R2C, ARC, HK2, ARSD, HDAC6, ROCK2, DAO, PGK1,
NR1H4, GRK5, SPZ1, CELSR2, FOS, CYP2D6, CMTM7, CIRBP, NOTCH1, ATP2A2, SPTAN1, S100A8, WBP2NL, RAB1A, NAE1, TXN, JARID2, ALDH1A2, TERF2, ANXA5, SLC18A3, SLC52A2, PRKAB1, CYBB, BFAR,
SPP1, GC, PPA1, LDLR, ANKRD1, TBX20, PRKG1, PDE9A, GRK2, HIPK3, IL1B, TOR1AIP1, PRKCA, TTN, NR1H3, ADCY10, FSTL3, MGAM, IGF1, CYP11B2, GATA4, ADRB1, NFATC4, DCN, MMP13,
ADRA2C, NOS3, HGF, KCNE2, TGS1, RND3, SLC9C1, XRCC6, ACACA, PCGF2, LILRB4, ABCA1, NLRP6, GH1, PRKAA2, PRKCD, ZC4H2, MAP3K11, F2RL1, DMD, OSM, HADHA, SFTPD, MARCHF1, SGTA,
MMP1, SULT1E1, RMC1, ARG1, LRPPRC, NLRP3, CYP3A5, UCN, NOS1, CTSG, CYP1B1, CFH, BSG, PTN, HTR2B, DBP, MATN1, BCL2L12, PEBP1, CGB8, ACKR3, CXCL9, GIP, TRIM72, HLA-C,
HSPB7, PF4, MYH6, CASP1, CSF1, RNASE3, PDPK1, CHGA, PAFAH1B1, FBL, MON2, MEF2A, PLPP3, XDH, CCR5, MMP3, TNFSF12-TNFSF13, FAM53B, DMPK, SLCO1B3, GOLGA6A, REEP5, ALDH7A1, CXCL13, MT-CO2,
SUMO2, TFAM, PRTN3, TNNI3, SLC30A8, GNAQ, CD36, PPP5C, PTGS2, EDNRA, CRHR2, SMUG1, DPP9, HSPA4, BRS3, SUMO1, HSD11B1, KCNH2, CYP3A4, MITF, CCL2, ELAVL2, AVP, NPY, RLN2,
MYLK3, ANGPT2, SLC22A5, SLPI, RPGR, GPT, KMT2A, MAP2K3, ABCC9, UCN2, ADD1, CSF2, PRSS55, RGS4, BRCA2, TP63, SEMA4D, ABO, SERPINA3, UNC93B1, CORIN, HDC, CDK8, CNR2, GCH1,
ADI1, MTTP, LIPC, SPTBN1, SCARA3, BRD1, TNNT2, EGR1, AZIN2, EMC10, NPR3, SI, AHSG, CXCL10, GRIN1, CCL21, MAT2B, DUOX2, C3AR1, TRPV2, IL1RN, KNG1, CPT2, FURIN, CDS1,
TNF, MOK, KCNK2, PAPPA, CASZ1, SOX4, MYOM3, MAML3, STAT5B, MRGPRX1, STC2, ATP2B1, TLR4, NOS2, DUSP2, STC1, HIF1A, RBM25, MYH7, FASN, PKD1, RNF19A, PICK1, SGK1, ALYREF,
CLDN10, JAML, ATM, ITGA2B, CCL5, SLC24A3, LONP1, VDR, NRBP2, HRC, EHD2, PTPN1, P4HB, IGFBP2, SRF, RICTOR, SCG2, NSD2, FXN, SELENBP1, PTK2B, NPR1, UBE2T, ITGB3, TGFBR3,
SOD3, ECD, TIMP1, TCF7L2, ALOX15, OXER1, CTNND1, YME1L1, PRKCB, TLR9, ABL1, ADRA1A, KCNK3, DRD2, CYP2J2, PAM, GUSB, PPM1K, NISCH, PPIA, ACLY, ITPR1, RHOA, SLC6A4, ANXA6,
SELP, TTR, GSK3A, E2F6, ATP5F1A, FOXO3, KLF6, TSPO, HMGB2, NRIP1, MAP3K12, TAFAZZIN, MEF2C, GOLGB1, F10, PPBP, TNFSF10, CNTN5, IL18BP, EYA4, MT-CO1, EPO, MAPK3, CFD, BMS1,
GNA12, TIMP4, PROM1, SPARC, SLC17A5, RMDN1, CAPG, PTHLH, GPX4, COX4I1, MMUT, NFIL3, MDH2, SLC9A1, CXCL12, TET2, LOC101060233, GADD45A, ANKS1A, STRN, GDE1, CCR4, CAD, PPP1CB, UTS2R,
P2RX3, DES, PPP1R18, ANPEP, TPM1, APOC1, PKP2, CRMP1, FAM20C, PLAT, ERBB2, PDE10A, EIF3K, FTO, GAL3ST1, ELAVL1, PPP1R3A, P2RY2, SLC35A1, DCAF6, MLIP, CTTN, ZKSCAN7, EGFR, KLF13,
ACADS, TM7SF2, CMA1, MAP3K5, CST3, CRABP1, PCMT1, ETS1, SETD2, BIRC5, FGFR1, IGF2, TSPAN31, RBFOX2, TOP2B, ATP2A1, HP, HTR4, MOCOS, MANF, TNFRSF10B, ADCY6, CLCNKA, NOX1, APRT,
ABCB6, ATG7, PIK3CD, VPS4A, CSH2, GRK1, CYP1A1, APOF, APIP, MFN2, PPIG, NFE2L2, UGT1A1, PPARGC1B, MYBPC3, MS4A1, MYOC, FAS, NAMPT, PROC, FGF2, FADS1, SMARCA4, ACTG2, NCAM1,
CIB1, NANS, ADORA1, THBS2, FMOD, BGN, SMYD1, NNT, PDSS2, SGCD, DYSF, HCN4, TFEB, KL, ALCAM, GDF2, KCNIP2, LPL, FOXC1, GPD1L, TCL1A, SUCLA2, HCN2, UGT2B7, NT5E,
AGER, CRK, AKAP1, CLCN3, MAP3K20, SLC5A2, CCL19, PDK1, RMDN2, LY75, PLCG1, SYBU, OPLAH, WNT1, CDK5RAP3, CD44, RRAD, TPCN1, TRAF3, HMOX1, ME1, PPP1CC, ASB14, RGS2, NEXN,
CSE1L, INSRR, C5AR1, LUC7L3, ADIPOQ, PLSCR4, SMPD2, GTPBP3, AKT1, ARID1A, FDPS, PPP1R12A, MAP3K7CL, OMA1, RBM45, MECP2, ATP2B4, VCAM1, TAGLN, ACAN, MEOX1, BEX1, SYK, AQP2, MED1,
PCSK6, PENK, PYCARD, KCNT1, ROS1, FBLN5, HSPA5, ETV3, EPHX2, CDS2, HNRNPD, HIPK2, DLD, SCN8A, HAND1, LOX, TNFRSF11B, ANGPTL2, VCP, FRZB, NFE2L1, DSG2, CCS, UBR5, HSPG2,
MYL4, TUBB, ENPEP, LUM, ZEB1, ABCG2, CTSK, G6PD, KLF14, OGN, NFATC2, IGFBP5, MMP28, MYLK, PHLDA3, NPPA, TNFRSF8, GP6, METTL3, BCAR1, FLT1, MRC1, TNNI3K, MGAT1, CNOT3,
APOE, UBE2Z, IL6R, SSB, FXYD1, TNFRSF1A, PPARGC1A, LAMP2, KMT2B, NR3C1, SLC6A8, GPR17, CCN2, GCG, AMZ1, ATP2A3, POTEM, CREBZF, ARHGEF5, CD46, SLC4A3, CXCR2, SMCP, TRAP, FOSL1,
RASA4, DDAH1, TFR2, LEP, GRAP2, OGDH, VEGFD, GP1BA, MPI, FKTN, INSL6, CS, VEGFB, MTOR, NOX4, RBP4, ZC3H12A, LILRB1, BAX, TRIM32, POLK, SLCO1B1, PTH, WIPI1, TMBIM1,
IL16, BCL2A1, WDHD1, TFRC, PDE4A, BDH1, P2RX2, RPL32, MYL3, ADCYAP1R1, ISG15, VWF, ITPR2, SLC6A2, CCR2, GDF11, PKN1, PDE4D, MAPK14, CYP11B1, PRKAR2B, TXNDC5, RYR3, SF3B1, TH,
SELE, CHRNA4, HADH, THRA, CHAMP1, LGALS13, PPIF, STIM1, AGTR2, UCN3, FTH1, MYF6, RHD, YWHAE, PRKD1, FKBP1A, SUGP1, CHPT1, TOR2A, NPY4R2, PRMT5, ACTA2, RAPGEF3, IL4, MYL7,
VKORC1, GSR, DNM2, FKBP1B, ACADM, LMOD2, DUOX1, KLF2, POLDIP2, CPB1, PSEN1, PCSK9, PRDM16, PVR, CYP2B6, GSTP1, EHMT1, FHL5, IRF1, TRPC3, MCIDAS, ASXL1, OPN1MW, BCHE, SFTPB,
GAB1, IL22, AGTR1, TIMP2, SUGT1, CRX, GNLY, MMP14, OLR1, FHAD1, PDE1C, MARCKSL1, SRI, TPI1, CHRM2, SOAT1, MAP3K13, MPO, CFLAR, PPP1R1A, TMEM109, KCND3, ADCYAP1, GNPTAB, IL6,
ACHE, KLRK1, RHOU, SIRT1, IL6ST, MFN1, PNPLA2, XPR1, CDKN1A, APOA1, APLN, YLPM1, ITGB1BP2, HMBS, CACNG6, MYH14, CBR3, HLA-DQA1, KCP, IGFBP7, CHRM4, COX17, GAPDH, CA5A, AMBP,
GSN, CGB5, CISH, PKN2, OGT, UMOD, HSF2, PIEZO1, ADAMTS16, FGF23, SPRR2B, ADAM17, DDR1, IGFBP4, PURB, LPA, TGFB2, APLNR, SERPINA1, SIX1, SLN, TNNC1, GJA1, CD163, DECR1,
PTEN, LGALS16, GPRC6A, MOV10L1, BAD, SDC1, PPARA, AVPR2, TNC, UFL1, MMP2, PRDX3, PTGS1, CXCL16, CREM, NPPC, FDXR, MMP7, PTPA, UTS2, GUCA2B, AGT, ERCC8, PLIN5, CAST,
ARRB2, TCFL5, CRH, ANGPTL4, GAD1, CASR, AKR1B1, EMB, NHS, ADAMTSL1, NUBPL, P2RY1, SYCP3, ADM2, MDFIC, ANXA2, ARTN, CD34, DNAAF1, UTRN, ACR, C1QTNF9, ESRRA, JDP2, PDE3A,
IGFBP1, TOMM70, BAZ1B, CRHR1, ESR2, CAV1, PIN1, BNIP3L, ANKS1B, FKRP, PIK3CG, RMDN3, RBFOX1, DDIT4, TMTC3, PARP1, RPE65, GHSR, F8, FERMT2, GORASP1, DSTN, CRP, NNMT, LOC105371045,
PLG, EPHA3, ADO, TBPL1, ENO2, GSK3B, FSTL1, OPTC, IKBKG, IL17RA, IFNG, FUNDC1, DAPK2, GAL, RBM20, SLC9A3, IKBKB, USE1, LGALS1, PSMG1, HAMP, TCHP, SUMO3, GRK3, CAAP1,
PPARD, CD14, CXCR6, MLC1, SLC39A8, UBAP1, RACK1, CXCR3, EVA1A, GFAP, ADORA2A, HAND2, SLC4A1, ADM, JPH2, NLK, CCHCR1, CGB3, LCAT, TBK1, GSTK1, PPT1, CTNNA1, ITGB2, AK3,
TPCN2, IGF2R, FSD1, ZGLP1, UCP2, GHRL, PDS5A, ZBTB17, AVPR1B, CD68, PDK4, OGA, DNAH8, DNASE1, IL34, PRMT1, P2RX6, LTBP2, NR4A1, MTPN, ACTG1, HDAC5, ESR1, DGAT1, DENR,
RETN, CA3, GALNT1, CELSR1, TP53, CTRL, ATXN1, WASF1, CAV3, ORAI3, PRKAA1, JAK2, KLF15, DHRS7C, ATP5MK, FSD1L, SLU7, CHI3L1, ZCCHC8, MAOA, FOXM1, HTR2A, FN1, BMI1, KRT20,
ILK, DPP4, DIO3, IL10, CBX1, CD69, ITPR3, IL11, SLC30A3, POSTN, SERPINE1, NPSR1, FZD4, ATF3, TFPI, PIK3CB, CALCOCO2, OPN4, ARRB1, SGCA, ORM1, SDC4, KAT8, ALB, NPPB,
TLR2, CNPY2, CCN5, FABP4, CX3CL1, SMAD3, CAMK2D, BTD, VPS51, GNL2, GHRH, BMPR2, TIMM50, SLC5A1, PTPN11, PIM1, FLNA, PMP22, POFUT1, ZFHX3, AK6, COL18A1, COL11A2, CRYGC, THBS1,
WNK1, LMNA, ENG, PLA2G2A, ISYNA1, ANK2, MAP2K7, RELA, AVPR1A, CMPK1, PRKAG2, CPNE5, FRY, GAS6, APOL1, RAMP2, HCRTR2, TLR3, MARCHF6, YAP1, PIGF, XBP1, SERPINA5, MB, GPBAR1,
OSBP2, P2RX7, TEAD1, GATA3, PLN, ID2, HRH2, NRF1, DUSP1, BAMBI, TMSB4X, IL13RA1, PFN1, KCNQ1, AXL, PDS5B, S100A12, SOD2, MAPK9, USP18, TXNRD3, PPP2R1A, CD40, CNN1, CHEK2,
DPP10, CALR, ADRB3, IL37, MYOD1, BMPR1A, KLRC4-KLRK1, ATP6AP2, CALCA, ELOVL6, MTO1, ACP5, NOX3, IL1A, TJP1, CASP12, SLC52A1, SUCO, CIDEA, FADS2, ERN1, EDNRB, RORC
